Organism: Homo sapiens
Source: Enrichr library Rare Diseases GeneRIF Gene Lists
Set type: genes associated with a disease
Resource: https://www.ncbi.nlm.nih.gov/gene/about-generif

Genes (185):
ACTR2, ACTR3, ADAP2, AKT1, ALDH1A1, APCS, APOB, APOBEC1, APOE, AR, ARID1A, ATAD5, ATRX, AXL, BAP1, BCL2L1, BLOC1S3, BRAF, BRCA1, BRCA2, CALCA, CALM1, CASR, CCL5, CCN1,
CCN3, CCN4, CCN5, CD34, CD44, CD46, CDC42, CDKL5, CDKN2A, CDKN2B, CDKN2B-AS1, CHEK2, CNNM4, CNTNAP2, CRABP2, CRLF3, CSF3R, CTNNA3, CX3CR1, CXCL12, CXCL8, CXCR4, DHH, DLG4, DNAH8,
DPRXP4, DPYSL2, DTNBP1, EGFR, ENO2, ERBB2, FABP7, FCGR2A, FGF2, FH, FMR1, FNBP1L, FOS, FRAS1, FTO, GAP43, GATA3, GDNF, GH1, GNAS, GNAT1, GTF2I, HPSE2, HRAS, HSF1,
HSPA9, IDH1, IGF1R, IL12RB1, IL6, IL6R, IL6ST, IRS2, KCNE1, KCNQ1, KDM2B, KIF5B, KIR2DL5A, KIT, KITLG, KRAS, L1CAM, LOC107984974, LOC646030, LRPPRC, LRRC37B, MAF, MAGEA3, MAGEB2, MAP2K1,
MAP3K11, MAPK1, MATN2, MCAM, MDK, MEIS1, METAP2, MIB1, MIR10B, MIR125A, MIR29C, MLH1, MSH2, MSH6, MTHFR, MTOR, MUC16, MYOD1, NES, NF1, NF2, NFIB, NKX2-5, NR0B1, NRAS,
ODAD3, OMG, PBX3, PDGFA, PDGFRA, PDPN, PMS2, PRKCZ, PRNP, PROK2, PTEN, PTPN11, RAF1, RASSF1, RB1, RBFOX3, RET, RNF135, RNF213, RPGRIP1L, RPS17P3, RYR1, S100B, SDHB, SDHD,
SERPINF1, SH3GL1P2, SKIC3, SLC26A4, SLC35C1, SLC6A4, SOS1, SOX9, SPP1, SPRED1, SPRED2, STAT3, STRA6, SUZ12, SUZ12P1, TAGLN, TBL1XR1, TBPL1, TEFM, TEK, TERT, TGFB2, TNC, TNFSF10, TNXB,
TP53, TPT1, TYK2, UTP6, VCP, VEGFA, VHL, VPS33B, WAS, WASL

Set: Watson syndrome
